microRNA set: Mepce
Species: Mus musculus
Database: miEAA, miRTarBase mature

microRNAs (1):
- mmu-miR-15a-5p
